# Prostate_Pennati04_101genes

Organism: Homo sapiens
Source: GeneSigDB
Tissue: Prostate
Study organism: Human
Platform: affy_U133A
Source paper: PMID 14724567, Table11

Table 1. List of modulated genes following ribozyme-mediated inhibition of survivin expression An expression change of 0.5 or 2.0 was chosen as the criterion to define gene repression or induction. a Confirmed by Western blotting

Genes (101):
AC073610.1, ACO1, AL353715.1, ANXA3, ANXA4, ANXA6, ARL1, ARPC1B, ATF4, BHLHE40, BID, BIRC2, BIRC3, BIRC5, BNC1, BNIP3, CCNB1, CCNB2, CCNG2, CDC25A, CDC25B, CDH1, CDK2, CDK2AP1, CDK4,
CDKL1, CELSR1, CHST3, CNPY2, CYP1B1, CYP24A1, DAD1, DLC1, DSE, DSP, E2F1, E2F2, EFEMP1, EFNB2, EIF2S3, EMP1, EPCAM, F3, GADD45A, GAS6, GATD3, GCN1, GNG11, GSTM3, GULP1,
HMOX1, HNRNPA0, ID2, IGF1R, IGFBP3, IGFBP4, IGFBP6, IL11, JUND, KRT8, LIMA1, LMNB1, LOX, MAPT, MARK3, MARS1, MTA2, MYL9, NOL3, NQO2, OPN3, PAPSS2, PRKCSH, RAN, RFC5,
RGS2, RP11-546D6.2, RSU1, SLC39A7, SNRPF, SOCS2, STC2, STK17A, TAF6L, TDG, TFAM, TGFA, TMSB15A, TNC, TNFAIP3, TNFAIP8, TNFRSF10D, TNNC1, TPD52L1, TPD52L2, TPM1, TPM4, TRIB1, TSPAN13, TUBB2B,
UBE2N
